Lateral septal nucleus, ventral part
Mus musculus, Enrichr library Allen Brain Atlas

Set type: genes expressed above or below the brain average in a brain structure
Resource: http://www.brain-map.org/

Up-regulated or higher (301):
Aadacl4 Adamts8 Ak7 Aknad1 Ano1 Ano2 Hap1 Apln Apold1 Ar Arhgap27 Ascl1 Avil Baiap3 Blcap Bpi Brdt C11ORF96 C1ORF192 C20ORF194 C20ORF96 C22ORF23 C2ORF44 C9ORF142 Cacna1g
Cacna2d2 Cacng5 Cadm1 Calb1 Cartpt Casd1 Ccdc146 Ccdc180 Ccdc78 Ccl25 Ccna2 Ccnd2 Cd274 Cd300lg Cd79b Cdhr4 Cfap100 Cfap65 Chn2 Cib4 Clic4 Col18a1 Col9a3 Coq8b Corin
Cotl1 Cox18 Crb1 Crhr2 Csrnp3 Dbn1 Ddah1 Dlk1 Dlx1 Dock10 Drd1 Dync2h1 Dynlrb2 Ecel1 Edn1 Ednrb Eeig1 Efna5 Enkur Eno4 Eomes Eppin Esyt3 Ezr Fbxl13
Fgd5 Fgd6 Foxj1 Frmpd2 Gabrg1 Gabrq Gad1 Gad2 Galnt13 Galnt2 Galr1 Gbx2 Gdpd2 Gja1 Gjd4 Glp1r Glra2 Glt6d1 Gnai2 Gnb3 Gnb4 Got1l1 Gpc3 Gpr101 Gpr153
Gpr22 Gpr83 Gpr88 Grik1 Grik3 Grk5 Ngb Hao2 Hc HIST2H3A Hnrnph3 Hoxa10 Hoxb8 Hsh2d Htr1a Hydin Id4 Idh2 Igsf5 Il10ra Inpp4b Insrr Itm2c Jak1 KIAA1211L
KIAA2018 Kiss1r Klhl21 Lama3 Lefty2 Leo1 Lfng Lmod3 LOC100506944 LOC101929327 Lpar5 Lratd1 Lrrc36 Lrrc46 Lrriq4 Lrrk2 Ly6h Lypd1 Lzts1 Magel2 Magohb Man1a Map3k1 Map3k15 Mars2
Mef2a Mest MGC50722 Mki67 Mknk1 Mmp12 Morn1 Mrps11 Msln Msrb3 Mthfd2l Musk Mycbpap Myo10 Myo1a Myo5b Naaa Nab1 Necab1 Neu3 Ngfr Nkd1 Nnat Npb Nrp2
Ntrk1 Nts Nus1 Nxph1 Odad4 Oprd1 Optc Or13j1 Id3 Or2t6 Or4k5 Or52b4 Or5i1 Palmd Pcdh8 Pcdhga2 Pde9a Pdgfra Pdilt Peg10 Pex7 Pgls Pgrmc1 Phf5a Pkhd1l1
Pla2g3 Plagl1 Pld5 Plekhg2 Pnma3 Pnoc Poll Postn Ppp1r14c Prkcd Prkg2 Prlr Ptchd3 Ptpdc1 Ptpn5 Pyy Ralgds Rarres2 Rbm34 Rcn1 Reg4 Rerg Rev3l Rftn1 Rgs2
Rgs20 Ric8b Ripk4 Ripor2 RNASET2 Rps2 Rps6ka2 Rreb1 Rrm2 Rtl5 Runx2 Rxfp3 S100a13 S1pr1 Saxo4 Scn3a Scn5a Sap130 Sgsm1 Six3 Slc1a3 Slc32a1 Slc45a2 Slc8a1 Slc9a3
Smurf2 Sntg1 Socs3 Sox2 Sp8 Spata18 Spata22 Spg21 Spock3 Ssbp4 Syt10 Syt4 Syt6 Tatdn3 Tbx2 Thbs2 Tial1 Tifa Tm4sf1 Tm4sf20 Tmem91 Tnfsf15 Tpo Trhde Tro
Trpc4 Tspan4 Ttc21a Ttll8 Ugt2b5 Uhrf2 Unc45b Unc5d Usp29 Vit Vwa3a Wdr6 Whrn Wnt16 Xpo1 Xpr1 Zc3h6 Zcchc12 Zdbf2 Zfhx3 Zfp207 Zfp521 Zfp667 Zic1 Zkscan14
Zmym3

Down-regulated or lower (300):
Bfar, Bmp5, Ccdc70, Mrpl51, Nr1i3, Pno1, Ccdc127, Ccdc63, Chchd1, Gpr119, Lrrc61, Tmem9b, Mtf1, Bcl7b, Mindy1, Mob1b, Rbfa, Arrdc2, Cdkn3, Ecsit, Cd96, Lrrcc1, St3gal3, Ccne1, Stoml2,
Pskh1, Ap3s1, Fam199x, Ciapin1, Samm50, Plk1, Ptgir, Chmp2b, C1ORF56, Mgst3, Pgf, C1ORF100, Stat1, Ndufb2, Coq10a, Nop53, Slc25a41, Jrk, C9ORF16, Rnf213, Fdxacb1, Tmem143, Scgb1a1, Ankrd49, Dram1,
Hspb3, Wnt8b, Rtn2, Dcaf17, ZNF174, Sox21, Zkscan3, Snap23, Edf1, Cpn2, Dennd1c, Uap1, Tmem87a, Pnpo, Ddx56, Slc35h1, Tmem134, Cox10, Snap91, Prmt7, Mrps18b, Ttc33, Slu7, Smcr8, A1cf,
Aplnr, Nufip2, KIAA0430, Siglece, Dffa, Foxred2, Rpa1, Mrpl45, Crygs, Slc26a6, Bhmt, KIAA1522, Stard5, Cd40, Cdkn2aip, St8sia5, Rbm38, Ccdc22, Acox3, Foxi2, Hoxc13, Tmem184c, Tmem147, Atp5mc1, Marchf2,
Pir, Kash5, Or6b1, Ndufaf1, C5ar1, Csnk2b, Rnf40, Amdhd1, Samd15, Plin5, Slc47a1, Ythdf1, Ikbkb, Slc35a4, Btk, Ghsr, Parp16, Gls2, Tas1r2, Fzd9, Pirt, Tmem135, Arl14, Arhgdig, Idi1,
Sirt3, Rgs19, Csk, Tas2r139, Rbmx2, KIAA0586, Hoxd12, Mgarp, Ppip5k2, Gal3st4, Alg1, Frmpd1, Adgrg3, Rrp36, Cfi, Kif13b, Abhd11, Gdf2, Med22, Nhlrc1, C12ORF42, Bche, Naaladl2, Nlrp10, C16ORF59,
Tsc22d2, Snf8, Wnt1, Irf2, Gng3, G6pc2, Emilin2, Rfx7, Slc38a12, Cdkn2b, Fnip2, Ei24, Csnk1g2, Glis2, Ptpn22, Olfml2b, Scnn1g, Atg2a, Tsc22d4, Ubxn8, Bcat2, Tsen2, Loxl1, Ddi2, Pi15,
Wdr18, Mtfr1, Rara, Cxcr2, Mrps24, Mgat5, Tmem192, Tst, Mtch2, Stk35, Hmcn1, Gle1, Ap4b1, Crlf1, Fibin, Dqx1, Saa1, Mrpl18, Mypn, Epm2a, Agtr1a, Trappc1, Scnn1b, Ankrd33, Naa20,
Slc38a9, Orai1, Ccdc8, Zfp28, Irf9, Ubash3a, Lypla2, Gatad2a, Fsd1l, Apba1, Il25, Mrps35, Mapk6, C18ORF8, Skap2, Abca5, Fgb, Hmox2, Blzf1, Mad2l1, Rgl3, Eif4a3, Naa10, Kcnc4, Uba3,
Or10s1, Lrig2, Alkbh6, Or13d1, Reep6, Mindy2, Pxmp4, Klc2, Ap3s2, Dhx38, Aire, Zfyve19, Txndc15, Dcps, Timm50, Pou2af1, C2ORF76, Rpe65, Katnip, Plaa, Mybpc2, Pam16, Stxbp1, Slc25a46, Yes1,
Fbxo2, Otc, Csrnp1, REN, Pklr, Mrps25, Slco4a1, Hspb6, Mafg, Mfsd6, Tcerg1, Ica1, Tmprss11f, Sstr3, Umod, Cables2, Rap2c, Prpf8, Lrrn4cl, Xk, Ercc4, Smg6, Dram2, Casp14, Aifm1,
Pdk3, Slc22a16, MS4A6A, Arsa, Prrg2, Mrpl53, Kcnn1, Slc20a1, Plg, Lman2, Minpp1, Denr, Nfkbie, Nkain1, Oip5, Obscn, KIAA0196, Chchd5, Chrna7, Gpn2, Lig1, Smad9, Tmem218, Fbxo40, Scfd2
